Organism: Homo sapiens
Source: HGNC gene groups

Members (24):
S100A1, S100A10, S100A11, S100A12, S100A13, S100A14, S100A15A, S100A16, S100A2, S100A3, S100A4, S100A5, S100A6, S100A7, S100A7A, S100A7P1, S100A7P2, S100A7P3, S100A8, S100A9, S100B, S100G, S100P, S100Z

Gene group: S100 calcium binding proteins (S100)
The S-100 proteins (often styled without the hyphen, S100) are a family of low-molecular-weight proteins found in vertebrates and characterized by two calcium-binding sites that have helix-loop-helix ('EF-hand type') conformation. There are at least 21 different S-100 proteins. Their name is derived from the fact that these proteins are soluble in 100%, i.e. saturated ammonium sulfate at neutral pH. They are encoded by a family of genes whose symbols use the S100 prefix, for example, S100A1, S100A2, S100A3. References: PMID:22834835.
Identifier: HGNC group 459
Parent terms: subgroup of Epidermal differentiation complex
